# low-density lipoprotein particle

Organism: Homo sapiens
Source: Harmonizome dataset GO Cellular Component Annotations 2025
Set type: cellular component
Association: gene-cellular component associations from curated gene annotations
Measurement: association by literature curation

A lipoprotein particle, rich in cholesterol esters and low in triglycerides that is typically composed of APOB100 and APOE and has a density of 1.02-1.06 g/ml and a diameter of between 20-25 nm. LDL particles are formed from VLDL particles (via IDL) by the loss of triglyceride and gain of cholesterol ester. They transport endogenous cholesterol (and to some extent triglycerides) from peripheral tissues back to the liver. (Gene Ontology, GO_0034362)

Genes (10):
APOA4, APOC2, PLA2G7, APOA5, SELENOS, APOA1, APOE, APOM, APOB, APP

Link: http://amigo.geneontology.org/amigo/term/GO:0034362
